CTCF astrocyte of the spinal cord hg19
Homo sapiens, Enrichr library ENCODE TF ChIP-seq 2015

Set type: target genes near binding peaks of a transcription factor in ChIP experiments
Resource: http://genome.ucsc.edu/ENCODE/downloads.html

Genes (2167):
AAAS AADAT AANAT AARS2 ABCA15P ABCA17P ABCA2 ABCA3 ABCB7 ABCC10 ABCD4 ABCE1 ABHD15 ABHD3 ABHD5 ABHD6 ABHD8 ABI1 ABLIM3 ABR ACBD7 ACCS ACER2 ACKR3 ACOT11
ACOT13 ACP2 ACTL10 ACYP2 ADAM17 ADAM30 ADAM32 ADAMTS1 ADAMTS17 ADCK5 ADCY1 ADD2 ADGRG3 ADORA2B ADPRM ADPRS ADRM1 ADSS2 AFDN-DT AFF1 AFMID AGAP2-AS1 AGBL3 AGFG1 AGO1
AHCYL1 AIF1L AKAP12 AKR1B1 ALAD ALCAM ALDH3A2 ALDH5A1 ALDH6A1 ALDH7A1 ALG10 ALG10B ALG13 ALG3 ALG5 ALKBH2 ALKBH4 ALKBH5 ALOXE3 ALPL AMDHD1 AMFR AMIGO3 ANGPT2 ANK3
ANKH ANKIB1 ANKRD10 ANKRD13D ANKRD17 ANKRD18DP ANKRD2 ANKRD20A2P ANKRD20A3P ANKRD20A5P ANKRD30BL ANKRD31 ANKRD39 ANKRD44 ANKRD46 ANKRD52 ANKRD6 ANKRD63 ANKS6 ANO3 ANO6 ANP32B ANTXR1 ANXA2P2 ANXA2R
ANXA5 ANXA7 AOX1 AP2A2 AP3M2 AP4B1 AP4E1 AP5M1 APBA3 APBB2 API5 APOO APP AQP3 AQR ARF4 ARHGAP22 ARHGAP27 ARHGAP40 ARHGDIA ARHGEF16 ARHGEF2 ARHGEF39 ARID5A ARK2N
ARL2 ARL2-SNX15 ARL4A ARL8B ARMC5 ARMH1 ARPC1A ARPC3 ARSA ARSK ARV1 ASB6 ASB8 ASF1A ASNS ASNSD1 ATAD1 ATAD2B ATG16L1 ATM ATMIN ATN1 ATOX1 ATP10D ATP13A1
ATP1A1 ATP5ME ATP5MJ ATP5MK ATP6V0B ATP6V0D1 ATP6V0E2 ATP6V1D ATP6V1G2 ATP7A ATP8B3 ATXN1 ATXN3 ATXN7L1 AURKAIP1 AXDND1 AXIN1 B3GALNT2 B3GALT4 B3GLCT B4GALNT1 BACC1 BACE1 BACE2 BACH2
BAG1 BAHD1 BAK1 BAMBI BARX2 BATF2 BBS5 BCAR3 BCAS4 BCAT2 BCL2L1 BCL2L13 BCL7C BCRP2 BDH2 BECN1 BEND3 BICDL3P BICRA BIK BIRC2 BIRC3 BLM BMPER BMPR1B
BNC2 BNIP1 BOD1L1 BOLA3 BOLA3-DT BOLL BORCS5 BPGM BRAT1 BRD7 BRWD1 BRWD3 BTBD17 BTBD18 BTC BTN2A1 BUB3 BYSL C15orf40 C1orf115 C1orf220 C1orf52 C1orf54 C1QBP C1QL4
C1R C1RL C1S C20orf96 C2CD3 C2CD4A C2CD5 C2orf42 C5orf15 C6orf147 C6orf89 C7orf57 CA13 CAB39 CAB39L CABCOCO1 CACNG7 CADM1 CADPS2 CAGE1 CALB2 CALHM5 CAMK2D CAMLG CAMTA2
CAPG CAPN1 CAPN5 CAPZA2 CARM1 CARNMT1 CASD1 CASP2 CASP3 CASP7 CASTOR3P CATIP CATSPER4 CATSPERD CATSPERG CATSPERT CAV1 CBLN2 CBR4 CCBE1 CCDC127 CCDC142 CCDC144A CCDC144CP CCDC149
CCDC150 CCDC175 CCDC184 CCDC59 CCDC6 CCDC63 CCDC69 CCDC7 CCDC83 CCDC87 CCDC88A CCDC90B CCDC92 CCND1 CCPG1 CCR1 CCZ1 CCZ1B CD274 CD55 CD80 CD82 CD8A CDC25B CDC27
CDC37L1 CDC42BPG CDC42SE1 CDC73 CDCA8 CDH11 CDH2 CDIPT CDK17 CDKN2A CDKN2B CDKN2B-AS1 CDKN3 CDS2 CEBPA CEBPB CELF1 CELF5 CEMIP2 CENPF CENPV CEP120 CEP135 CEP192 CERCAM
CES3 CETN4P CFAP206 CFAP251 CFAP58 CFAP68 CFAP69 CFAP90 CGB1 CGB2 CGRRF1 CHAC2 CHD1L CHD9 CHGB CHMP5 CHST7 CIAO3 CIB2 CIDEB CILK1 CIMIP5 CIRBP-AS1 CISD3 CITED2
CLCF1 CLDN1 CLDN6 CLGN CLIP3 CLOCK CLTB CLU CLUL1 CMTM4 CMTR2 CNEP1R1 CNIH1 CNNM3 CNNM4 CNOT10 CNPPD1 CNPY1 CNTN5 COBLL1 COCH COG2 COG3 COG8 COIL
COL21A1 COL23A1 COL6A2 COL6A4P1 COL8A2 COMMD2 COMMD6 COMMD8 COMTD1 COPS4 COPS8 COQ10A COQ10B COQ2 CORO1C COX15 COX7B COXFA4L3 CPE CPEB3 CPNE3 CPNE4 CPSF1 CRACR2A CRBN
CREB3L4 CREBBP CREG2 CREM CRKL CRLF3 CRPPA CRTC3 CRYBB2P1 CSDE1 CSK CSPP1 CSTF3 CT62 CTNNA2 CTR9 CUL5 CUX1 CX3CL1 CXCL1 CXCL2 CXCL3 CXCL5 CXorf58 CYB561D1
CYB5A CYB5R4 CYBRD1 CYP1B1 CYP4V2 CYP7B1 CYREN CYRIB DAAM2 DAB2 DAGLA DAPK1 DAPK3 DBNDD1 DCAF17 DCC DCLRE1B DCTN1 DCUN1D4 DDOST DDX18 DDX20 DDX46 DDX47 DDX52
DECR1 DEF6 DEF8 DENND4B DENND6B DENR DEPP1 DESI2 DET1 DGAT1 DGKD DHRS13 DHRS7 DHX34 DHX8 DIAPH1 DIP2B DIRC3 DMAC2 DMAP1 DNAAF9 DNAJC11 DNLZ DNM1 DNMBP
DNMT3A DNMT3B DNPH1 DOC2GP DOCK6 DOP1A DPEP3 DPH7 DPP8 DPP9 DPY19L1 DPYSL3 DRC2 DTD1 DTWD2 DUSP11 DUSP12 DUSP18 DYNC2H1 DYNLL1 DYNLT5 EAF1 EARS2 ECE2 ECHDC2
ECI1 EDAR EDEM2 EDN1 EEA1 EEF1AKMT2 EEF2K EFCAB10 EFHD1 EHD1 EHD2 EHD3 EI24 EID2 EID2B EIF1B EIF2B4 EIF2D EIF2S1 EIF3F EIF3G EIF4EBP3 EIF5B ELAPOR2 ELAVL4
ELMOD2 ELOVL1 ELOVL2 ELOVL7 ELP6 EMC9 EMID1 EML3 EML5 EMP2 ENDOG ENOSF1 ENOX1 EOGT EOLA2 EOMES EP300 EP400 EPB41L2 EPB41L4A-AS1 EPCIP-AS1 EPDR1 EPHA1 EPHA4 EPHB1
EPRS1 ERAP1 ERCC6 ERLIN2 ERMN ERMP1 ERP29 ESPL1 ESS2 ETS2 EXD1 EXD3 EXOG EXOSC6 EXT2 EXTL3 F2R F5 FA2H FADS1 FAF1 FAF2 FAM111A FAM124A FAM131C
FAM133B FAM161B FAM162A FAM171A2 FAM171B FAM199X FAM220A FAM221A FAM222A FAM225A FAM225B FAM234B FAM241B FAM3C FAM43A FAM47E-STBD1 FAM50B FAM66B FAM66C FAM66D FAM8A1 FANCI FANK1 FARP1 FARS2
FASN FASTKD5 FBLN1 FBXL8 FBXL9P FBXO34 FBXO4 FBXO42 FBXO43 FBXO46 FBXO6 FBXO7 FBXW5 FCHO2 FDX1 FGD6 FGF7 FGFBP2 FGFR1 FGFR4 FHIP2A FIBP FITM2 FKBP3 FLJ25363
FLJ33065 FLJ40852 FLJ43390 FLJ45983 FLNB FLRT3 FLT3LG FMC1 FNDC1 FNTB FOXA3 FOXD1 FOXM1 FRA10AC1 FRG1 FRG1BP FRMD5 FRMD6-AS1 FRS3 FRY FSD1L FTSJ3 FUCA1 FUZ FXN
FXR1 FXR2 FXYD7 FYN FYTTD1 GAA GABPB2 GAL3ST4 GALNT11 GALNT14 GALNT16 GALNT18 GALNT4 GALT GAMT GAPVD1 GATA6 GATAD1 GATB GCHFR GCLC GDE1 GDF15 GDF6 GDPD1
GDPD2 GEM GEMIN4 GFM1 GGACT GGCX GGNBP1 GGT7 GHITM GJC3 GLB1L3 GLIPR1L1 GLIPR1L2 GLTP GLUD2 GMFB GMPS GNAI1 GNAS GNB1L GNPDA2 GNPTAB GOLPH3L GOSR1 GOT2
GPAT4 GPATCH2 GPCPD1 GPHA2 GPKOW GPR156 GPR160 GPR37 GPR37L1 GPRC5A GPRC5B GPRIN1 GPSM2 GPX8 GRAMD1C GREB1L GRIK4 GRIN2C GRIN3B GRK2 GRK4 GRPR GRSF1 GSS GSTA4
GSTM1 GSTP1 GSTZ1 GTPBP10 GUCY1B1 GUCY2EP GULP1 GUSBP1 GUSBP4 GYG1 GYS1 H1-1 H3C2 H3C6 H4C4 H4C5 HACD1 HACE1 HACL1 HADHA HADHB HAPLN2 HAUS6 HAUS7 HAX1
HBQ1 HCG11 HDDC3 HEATR5A HEBP2 HECTD2 HECW2 HELQ HGF HIBCH HIC1 HIF1AN HINT1 HINT3 HIVEP3 HLCS HM13 HMGB3P1 HMSD HNRNPK HNRNPU HNRNPUL1 HOATZ HOMER3 HOOK2
HOXC10 HOXD10 HPD HPS6 HROB HS1BP3 HS3ST1 HS3ST3B1 HSD17B6 HSD3B7 HSF2 HSPA2 HSPA4L HSPH1 HTR1E HTR7 HYCC1 HYCC2 HYKK IARS1 IBA57 IER2 IER3 IFFO1 IFI27L2
IFI35 IFI6 IFT38 IFT46 IGBP1 IGF1 IGF1R IGFBP5 IGSF9 IKBKB IKBKE IL12A IL17D IL17REL IL1RAP IL6R IL6ST INKA2 INO80D INPP5E INPP5F INSYN2B INTS1 INTS14 IPO9
IQGAP2 IRAG1-AS1 IRAK2 IRAK4 IRF1 IRF9 IRS1 ISG20 ITGA1 ITGA10 ITGA6 ITGB3 ITPK1 ITPR2 IWS1 IZUMO4 JADE1 JAK2 KANK1 KAT2B KAT5 KAT6B KATNBL1 KCNC1 KCNF1
KCNH1 KCNH4 KCNJ11 KCNJ5-AS1 KCNJ6 KCNK5 KCNS1 KCNT1 KCNV1 KCTD12 KCTD18 KCTD19 KCTD6 KDELR1 KDM1A KDM3B KHDC1 KHDRBS3 KHK KIAA1328 KIF20B KIF21A KIF22 KIF9-AS1 KIFAP3
KIFBP KIFC3 KITLG KIZ KLHDC9 KLHL27 KLHL3 KLHL42 KLHL8 KMT2E KMT2E-AS1 KNL1 KRI1 KRIT1 KRT15 KRT20 KRTCAP2 KY LAMA2 LAMA3 LAMC3 LAMTOR1 LBX2 LCAT LCN10
LCN8 LENG1 LEO1 LIMK2 LIN54 LIN7B LIN9 LINC00240 LINC00254 LINC00466 LINC00475 LINC00482 LINC00574 LINC01465 LINC02716 LINC02875 LINC02913 LIX1 LMBR1L LMBRD1 LMCD1 LMO1 LMTK2 LOC100125556 LOC100127983
LOC100128071 LOC100128164 LOC100129662 LOC100130581 LOC100130890 LOC100130950 LOC100130987 LOC100131060 LOC100131366 LOC100132273 LOC100132352 LOC100190940 LOC100268168 LOC100272228 LOC100287042 LOC100288069 LOC100288181 LOC100288198 LOC100288428 LOC100293516 LOC100302401 LOC100499194 LOC100499227 LOC100505478 LOC100505549
LOC100505676 LOC100505795 LOC100505826 LOC100506385 LOC100506474 LOC100506649 LOC100506746 LOC100506866 LOC100507064 LOC100507246 LOC100507373 LOC100630918 LOC100652791 LOC100652846 LOC144481 LOC145783 LOC147804 LOC148413 LOC150776 LOC152217 LOC153469 LOC158572 LOC255512 LOC283050 LOC283104
LOC283194 LOC284276 LOC284801 LOC285375 LOC285626 LOC285954 LOC286002 LOC286190 LOC286467 LOC338739 LOC340037 LOC340544 LOC386597 LOC388796 LOC389634 LOC400752 LOC400940 LOC401588 LOC402160 LOC439949 LOC439990 LOC440117 LOC440288 LOC440356 LOC440900
LOC63930 LOC643650 LOC644246 LOC644838 LOC645212 LOC645431 LOC646278 LOC648691 LOC727710 LOC728066 LOC728084 LOC728723 LOC728724 LOC730102 LOC730668 LOH12CR2 LPAR1 LPGAT1 LRIF1 LRP2 LRRC20 LRRC36 LRRC42 LRRC4C LRRC58
LRRC59 LRRC71 LRRC8C LRRC8C-DT LRRTM3 LRWD1 LSM11 LSM4 LUC7L2 LXN LYRM9 LZIC MACROH2A2 MAFG-AS1 MAIP1 MALL MAML2 MAN2C1 MAP2 MAP2K1 MAP2K7 MAP3K10 MAP3K20 MAP3K5 MAP3K6
MAP4K2 MAP4K4 MAP4K5 MAP6D1 MAP7 MAPK1 MAPK14 MAPK1IP1L MAPK8IP3 MAPKBP1 MAPT MARCHF3 MARCHF5 MARCHF7 MARVELD2 MAST1 MAT2A MAT2B MATK MB MBD1 MBD2 MBTPS2 MCFD2 MCM10
MCM3AP-AS1 MDC1 MDM2 MDP1 MEAF6 MEAK7 MECR MED12L MED17 MED23 MED4 MELTF MELTF-AS1 MEST MESTIT1 METAP1 METTL25 METTL2A METTL2B METTL5 METTL6 MFSD11 MGC16275 MGC72080 MICAL1
MICAL3 MICU2 MIEN1 MIF4GD MINDY2 MINDY4 MIPEP MIR100HG MIR1247 MIR1281 MIR130A MIR1322 MIR138-1 MIR145 MIR152 MIR155HG MIR184 MIR1915 MIR197 MIR22 MIR3185 MIR3188 MIR330 MIR3661 MIR3687
MIR3939 MIR449C MIR4521 MIR4645 MIR636 MIR663A MIR99AHG MIS18BP1 MISO1 MKNK1 MKNK2 MLKL MLLT11 MMAA MMP10 MMP14 MND1 MNMIP1 MOB1B MOB3A MOB3B MOGS MORF4L2 MPP2 MREG
MRGPRF MRM1 MRM3 MRNIP MRPL17 MRPL23 MRPL34 MRPL38 MRPL39 MRPL42 MRPL58 MRPS2 MRPS30 MRPS33 MS4A15 MSL1 MSN MT1DP MTCH2 MTDH MTERF1 MTHFD1L MTMR6 MTMR9 MTRES1
MUS81 MYC MYCBPAP MYH7B MYO18A MYO1B MYO1D MYO5B MYOF MYRF MYSM1 MZT2A MZT2B N4BP1 N4BP2 NAA20 NABP2 NADK2 NAE1 NANS NAPB NBN NBPF10 NCBP2 NCBP3
NCEH1 NCKAP1 NCKIPSD NCOA3 NCOA4 NCOR1 NDRG1 NDST3 NDUFA6 NDUFAB1 NDUFAF4 NDUFAF6 NDUFB10 NDUFB11 NDUFB3 NDUFB7 NDUFV1 NECAP2 NEDD4 NEFL NEK5 NEURL3 NEXMIF NFATC2 NFKBIA
NFKBIL1 NFU1 NHLRC1 NID1 NIP7 NIPAL3 NIPSNAP2 NKIRAS1 NLE1 NLRX1 NMB NME1 NME1-NME2 NMT2 NMUR1 NOB1 NOC3L NOL11 NOL3 NOL7 NOL9 NOM1 NOP10 NOP14 NOTUM
NOXA1 NPPC NPY1R NPY2R NR2C1 NR4A3 NRG2 NRIP2 NSG2 NSMCE4A NTAN1 NTHL1 NTRK2 NUCB1 NUCKS1 NUDT16L1 NUDT17 NUDT22 NUDT3 NUP43 NUS1 NXN NXPH3 OAT OCRL
ODAD1 ODAD3 ODAD4 OLFML3 OMA1 OPA1 OR2L13 ORC2 OS9 OSBPL3 OSBPL6 OSBPL7 OSBPL8 OSGEPL1 OTUD3 OVCA2 OXR1 OXTR P2RX4 P2RY2 P4HA1 P4HA3 P4HTM PABIR1 PABPC4
PAFAH2 PAGR1 PAICS PAIP2 PAK1 PAK6 PALM3 PANK2 PARD6G PARK7 PARL PARM1 PARP1 PARP3 PAXBP1 PBLD PCBP2 PCCB PCDH15 PCDHA3 PCDHAC1 PCDHB10 PCDHB18P PCDHB7 PCDHGA10
PCDHGA11 PCDHGA12 PCDHGA2 PCDHGA9 PCDHGB2 PCDHGB7 PCDHGC3 PCGEM1 PCGF1 PCGF5 PCK2 PCNA PCNX1 PCP4 PCSK5 PDCD11 PDE4A PDF PDGFD PDGFRL PDRG1 PDS5A PDS5B PDSS2 PDZD9
PEG10 PELI2 PELO PEX1 PF4V1 PFDN4 PGAM1 PGAP4 PGM2 PHAX PHKG1 PHLDA1 PHTF2 PIERCE2 PIGC PIGF PIGH PIGO PIK3IP1 PIN1 PINK1 PIP5K1C PIPOX PIR PKHD1
PKHD1L1 PKIG PKN2 PKN3 PKNOX2 PLA2G3 PLAAT4 PLAGL2 PLCB2 PLCB3 PLEKHA8P1 PLEKHG2 PLEKHJ1 PLK2 PLPP3 PLPP6 PLXNB3 PMPCB PNPLA4 POFUT1 POFUT3 POLDIP3 POLM POLR1F POLR2C
POLR2D POLR2H POLR2J POLR2J3 POLR2J4 POLR3A POLR3B POLR3E POMK POMT2 PON3 POU2AF3 POU2F1 PPA2 PPARD PPAT PPIB PPIF PPIH PPIL6 PPM1F PPME1 PPOX PPP1CA PPP1CB
PPP1R14A PPP1R21 PPP1R3A PPP1R9A PPP2CB PPP4R3B PPP6C PPT1 PRAME PRDM1 PRDM5 PRDX5 PRELID1 PREP PRICKLE2 PRICKLE3 PRIMPOL PRKAA1 PRKAB2 PRKAG1 PRKCG PRKCQ PRPF18 PRPF40B PRPF6
PRPSAP1 PRR16 PRR23B PRRC2C PRSS12 PRSS30P PRSS48 PRSS50 PRTFDC1 PSD3 PSMB4 PSMB7 PSMC3IP PSMD11 PSMD3 PSMD6 PSMD8 PSMD9 PTGER1 PTGS2 PTP4A1 PTP4A2 PTPN18 PTPN9 PTPRE
PTPRK PTPRM PTPRU PUS7L PXDC1 PXK PXN PXYLP1 PYGO2 PYROXD1 QDPR QSER1 R3HCC1 RAB11A RAB11FIP2 RAB12 RAB14 RAB1A RAB21 RAB24 RAB2B RAB3IP RAB5IF RAB6A RABGGTA
RAD51D RADIL RAI1 RALGAPA1 RANGAP1 RAPGEF3 RARS1 RASGEF1C RASGRP1 RAX RBBP6 RBM10 RBM15B RBM17 RBM19 RBM34 RBM45 RBM48 RBM7 RBPJL RCAN2 REEP5 RELT REPS1 RERG
RETREG2 REX1BD REXO2 RFC2 RFESD RFFL RFK RGMB RGPD5 RGPD8 RGS20 RGS7BP RGS9 RHCG RHNO1 RHOC RHOT1 RHOT2 RIF1 RIGI RIMS1 RINT1 RIOK1 RMDN1 RND1
RND3 RNF123 RNF135 RNF141 RNF144A RNF146 RNF150 RNF152 RNF214 RNF215 RNF216 RNF216P1 RNF224 RNF39 RNF43 RNF6 RNF7 RNLS RNU4ATAC ROBO1 ROM1 ROR1 ROR2 RP9 RP9P
RPGR RPIA RPL10A RPL11 RPL15 RPL23AP82 RPL24 RPL26 RPL26L1 RPL29 RPL36 RPL36A RPL36A-HNRNPH2 RPL38 RPL39L RPL5 RPLP0 RPP14 RPP40 RPRM RPS15 RPS19 RPS20 RPS3A RPS4X
RPSA RRP1 RRP12 RRS1 RSAD1 RSBN1L RSF1 RSL24D1 RSPH3 RTL10 RTN4R RUBCN RUFY2 RUFY4 RUSC2 RWDD3 S1PR3 SAAL1 SACK1D SAE1 SAMD8 SARAF SAT1 SAXO5 SBK2
SCAF11 SCAF8 SCAI SCAMP1 SCAP SCARA5 SCARNA2 SCG2 SCN2A SCN3A SCNN1G SCO1 SCO2 SCRN2 SDC1 SDHD SEC14L1 SEC22C SEC62 SECISBP2L SELENOT SEMA3G SEMA5B SEPTIN2 SEPTIN9
SETD1A SETD6 SETDB2 SF3A3 SFI1 SFN SGCE SGCZ SGPL1 SGPP1 SGSM3 SGTA SH3BGRL3 SH3GL1 SH3GLB1 SH3PXD2A SH3RF1 SHC4 SHOC2 SIDT1 SIPA1 SIRT4 SKIC3 SLAIN2 SLC12A2
SLC13A5 SLC14A2 SLC16A14 SLC16A9 SLC19A1 SLC19A2 SLC22A17 SLC25A22 SLC25A37 SLC25A38 SLC25A4 SLC25A44 SLC25A48 SLC25A5-AS1 SLC25A51 SLC26A6 SLC27A2 SLC29A3 SLC30A4 SLC30A5 SLC31A2 SLC35B2 SLC35B4 SLC35G2 SLC36A1
SLC37A2 SLC37A4 SLC38A11 SLC38A4 SLC39A1 SLC44A3 SLC48A1 SLC5A10 SLC60A2 SLC61A1 SLC66A1LP SLC66A3 SLC6A15 SLC9A1 SLC9A4 SLC9A8 SLCO4C1 SLITRK6 SLTM SMARCC2 SMARCD1 SMCO4 SMCP SMIM11 SMIM12
SMIM13 SMIM29 SMIM8 SMPD2 SMTNL2 SNAI1 SNAPC5 SNAR-G1 SNAR-G2 SNAR-I SNHG11 SNHG20 SNHG7 SNORA17A SNORD111B SNORD139 SNORD1C SNORD50A SNORD50B SNORD52 SNRK SNRPD1 SNRPE SNX13 SNX16
SNX17 SNX18 SNX19 SNX2 SNX3 SNX7 SOAT1 SOCS2 SORL1 SOS1 SOX13 SPARC SPAST SPATA20 SPATA6L SPATS2 SPATS2L SPECC1 SPEF1 SPEF2 SPG11 SPMIP4 SPOCD1 SPOCK1 SPOPL
SPRY4 SPRYD7 SPTSSB SREK1IP1 SRF SRGAP1 SRGAP3 SRM SRP9 SRRM3 SRSF10 SRSF3 SRSF4 SRSF9 SRXN1 SSBP1 SSBP4 ST13 ST3GAL2 ST3GAL5 ST6GALNAC2 STAG1 STAG2 STAG3L4 STAM2
STAMBPL1 STARD10 STARD8 STAU2 STEAP1 STEAP1B STEAP2 STIM2 STIP1 STK4 STMP1 STOML1 STPG2 STX11 STXBP3 STYK1 SUFU SUGCT SUGT1 SULF2 SV2B SVIL SVIP SWAP70 SYCE3
SYCP2L SYNE2 SYNM SYNRG SYS1 SYS1-DBNDD2 SYT6 TAB1 TACR1 TADA2B TAF12 TAF13 TAF15 TAF1B TAF1C TAFA2 TALDO1 TAMM41 TBC1D14 TBC1D20 TBC1D25 TBC1D9B TBCA TBCE TBL2
TBPL1 TBPL2 TBX1 TBX6 TCAM1P TCHP TCTN3 TDRD7 TDRKH TEDC1 TEF TEN1 TEN1-CDK3 TEX22 TEX26 TEX261 TFAM TFAP4 TGFB1 TGFB2 TGFBI TGFBR2 TGM2 THAP2 THAP8
THEM6 THOC2 THOC5 THUMPD1 TIAM1 TIMCC TIMM8B TINF2 TIPARP-AS1 TIPRL TK1 TK2 TLCD1 TLE3 TLL2 TLR1 TLR10 TLR6 TM2D3 TM4SF1 TM7SF3 TMBIM1 TMBIM4 TMC5 TMC7
TMCO1 TMCO6 TMED1 TMED3 TMED8 TMEM105 TMEM106A TMEM106C TMEM116 TMEM120A TMEM131L TMEM134 TMEM135 TMEM150C TMEM170A TMEM179B TMEM18 TMEM184A TMEM184C TMEM208 TMEM219 TMEM221 TMEM230 TMEM242 TMEM243
TMEM255B TMEM272 TMEM44 TMEM51 TMEM51-AS1 TMEM63A TMEM65 TMEM97 TMOD4 TMPRSS12 TMT1B TMTC4 TMX4 TNFRSF11A TNFRSF14 TNFRSF21 TNIK TNIP2 TNR TNS1 TOMM20L TOMM22 TOMM6 TONSL TOR2A
TOR4A TOX4 TP53 TP53BP1 TP53BP2 TP53I11 TPD52L1 TPGS2 TPH2 TPPP3 TPR TPST1 TPTE2P6 TRA2B TRADD TRAF4 TRAF6 TRAM1 TRAPPC3 TRAPPC5 TREX1 TRHDE TRIB2 TRIM23 TRIM3
TRIM41 TRIOBP TRMO TRO TRPC4AP TRPT1 TSC2 TSEN2 TSFM TSLIG3C TSPAN6 TSSK3 TSSK6 TTBK2 TTC13 TTC33 TTC5 TTC7B TTLL4 TTPAL TTYH1 TUBB2A TUBBP5 TUBG1 TUBGCP5
TUFM TWSG1 TXNRD1 TYSND1 U2AF1 UBA6 UBA6-DT UBAC1 UBE2L6 UBE2O UBE2Q2P1 UBE3D UBE4B UBFD1 UBL7 UBOX5 UBQLN4 UBR2 UBTD2 UBXN2B UBXN4 ULK2 ULK3 UNC5B UQCC2
UQCRC1 UQCRQ USP15 USP2 USP25 USP4 USP42 UTP23 UTP25 UTP3 UTP6 VCF2 VEZT VGLL3 VIM VIRMA VPS13A VPS13C VPS13D VPS18 VPS25 VPS35L VPS36 VPS37D VPS4A
VPS8 VSIR VTA1 VTI1A WDR41 WDR70 WFDC10A WIF1 WIPF2 WNT1 WRAP73 WRNIP1 WSCD2 XKR5 XKR8 XPNPEP3 XPR1 XTBD1 XYLB YDJC YKT6 YLPM1 YME1L1 YTHDC2 YTHDF2
ZBBX ZBTB33 ZBTB39 ZBTB45 ZC3H10 ZC3H12C ZC3H13 ZC3H6 ZC3H7A ZC3H7B ZC4H2 ZCCHC4 ZDHHC1 ZDHHC18 ZDHHC5 ZDHHC6 ZEB2 ZFAND4 ZFAND5 ZFC3H1 ZFP36L1 ZFP64 ZKSCAN7 ZNF114 ZNF140
ZNF180 ZNF212 ZNF219 ZNF221 ZNF23 ZNF25 ZNF256 ZNF260 ZNF266 ZNF268 ZNF280C ZNF282 ZNF3 ZNF337 ZNF34 ZNF341 ZNF346 ZNF354A ZNF385A ZNF398 ZNF417 ZNF425 ZNF462 ZNF490 ZNF502
ZNF525 ZNF548 ZNF554 ZNF555 ZNF559-ZNF177 ZNF568 ZNF585A ZNF585B ZNF589 ZNF592 ZNF593 ZNF594 ZNF607 ZNF611 ZNF620 ZNF638 ZNF646 ZNF670 ZNF670-ZNF695 ZNF674 ZNF691 ZNF696 ZNF697 ZNF70 ZNF701
ZNF746 ZNF75D ZNF761 ZNF765 ZNF767P ZNF772 ZNF783 ZNF786 ZNF814 ZNF829 ZNF843 ZNF883 ZNHIT6 ZRANB2 ZSCAN12 ZSCAN21 ZYG11A
